SORBINIL
Homo sapiens, DGIdb

Targets (4):
- AKR1B1 (aldo-keto reductase family 1 member B): inhibitor; ChEMBL, GuideToPharmacology
- NFKB1 (nuclear factor kappa B subunit 1): DTC
- NFKB2 (nuclear factor kappa B subunit 2): DTC
- RELA (RELA proto-oncogene, NF-kB subunit): DTC
